Disease: Bruck syndrome 2
Species: Homo sapiens
Database: GenCC gene-disease validity submissions
Identifier: MONDO:0012217

Genes (1):
- PLOD2 (procollagen-lysine,2-oxoglutarate 5-dioxygenase 2): strong (autosomal recessive, Labcorp Genetics (formerly Invitae)) PMID:12881513 PMID:19762917; definitive (autosomal recessive, G2P) PMID:15523624 PMID:35278031; strong (autosomal recessive, PanelApp Australia) PMID:12881513 PMID:22689593
